# Gsc2 (goosecoid homebox 2)

Organism: Mus musculus
Source: DoRothEA, low-confidence levels D and E
Confidence scale: A (highest, curated) to E (lowest, predicted from motifs or co-expression)

Confidence E, positive mode of regulation (402):
Tmem217, Syt2, Ercc4, Aftph, Bckdha, Arhgap20, Tmem258, Tmem9, Bbs4, Lrtm1, Abcc1, Terf2ip, Stap1, Srcin1, Fgfr1op2, Senp1, Rpl7, Lrit1, Lst1, Supt5, Hnrnpa2b1, Trem2, Shisa4, Tpm4, Fbxl15,
Gnai2, Lrrfip1, Zfp30, Fam53c, Map3k7, Scfd2, Tnpo2, Npffr2, Cdkn2b, Arhgap21, Elp1, Sulf1, Arhgap26, Tmem268, Slc14a2, Evi5, Armcx2, Dennd1a, Clic6, Cbx3, Tmcc3, Cflar, Nedd4, Svopl, Lrp2bp,
Cdipt, Ces1g, Lmnb1, Crx, B3gnt5, Mb, Stk32c, Eif5a2, 8030474K03Rik, Kcne1, Trim46, Aldoc, Tm9sf1, Dhrs7c, Arap3, Sbf2, Pou2f1, Mrgpra1, Slain2, Npy1r, Osbpl10, Ddn, Cul9, Gulp1, Pgp,
Myrf, Slc44a4, Krtcap2, S100a8, Mthfs, Lgr6, Cfap57, Dnaaf9, Nt5c3, Ik, Mrgprb5, U2af2, Adss, Vgll3, Efs, Rgs3, Zc3h18, Reps2, Ahdc1, Khsrp, Bfsp1, Vgll1, Adgrd1, Hbq1a, Mthfd2l,
Zfp9, Fen1, Phf3, Ciz1, Pla2g5, Mrgprb4, Rasal3, Spry2, Nsd2, Mrgprb8, Nmb, Nrep, Ces1d, Asxl1, Tmed10, Retnlb, Tmem79, Bcdin3d, Dock7, Xpo1, Podnl1, Esyt1, Gabra1, Iqsec1, 4933412E24Rik,
Fastkd2, Rdh10, Rgs6, Abcg1, Clip4, Kcnj16, Ctbp2, Mtus1, Moxd1, Sec13, Nr4a3, Pdia5, Arfgef1, Nrl, Pcgf1, Zp3, Or4k2, Ap5b1, Mid1, Iqck, Asah2, Myb, Elavl4, Zbtb22, Trib3,
Git1, Baalc, Ifitm10, Trim66, Setd5, Cdh19, Gapvd1, Ces1b, Spopl, Wdr64, Rnf207, Tefm, Pyroxd2, Emilin3, 1700102P08Rik, Appl1, Sema4b, Exoc1, Sirt3, BC016579, Mdh1b, Fam111a, Anxa10, Fat2, Cldn19,
Wasf3, Pspn, Slc25a42, Mrgprb3, Vwa3a, Acaca, Nifk, Ly6g5c, Plppr1, Tubgcp6, Copb2, Thap12, Tipin, Cdh10, Jmjd1c, Arhgdia, Mrpl50, Scube3, Acadvl, Ces1h, Macroh2a2, Klf12, Hsd17b14, Celf6, Guk1,
Enthd1, Pde6b, Tnik, Atp12a, Pold4, Prph, Ndrg4, Nav2, Gjd2, Exph5, Bdkrb1, Calhm2, Wfikkn2, Tfip11, Jade3, Ints13, Ubfd1, Kctd2, Mrpl33, Klhl34, Mpv17, Slc22a16, Gal3st1, Rasgef1c, Tnxb,
Pcm1, Slc26a4, Epsti1, Cdon, Bin1, Smg5, Dennd2d, Pom121, Eef2kmt, Nop9, Mrgpra9, Pold2, Bdp1, Tbc1d31, Sfxn5, Rgma, Ccdc85a, Sin3b, Idh2, Itga9, Hbq1b, Ppp1r15b, Tnrc6b, Maff, Hoxc5,
Ankrd13b, Batf, Irf2bp1, Commd7, Amigo1, Tmed7, Retnlg, Ankrd37, Hp1bp3, Ttc21a, St3gal1, Poldip3, Nup50, Ewsr1, Hoxa3, Pgap2, Bbof1, Mrgpra2a, Mcm8, Cabp4, Creb3, Psmb2, Castor1, Sorl1, Fads6,
Tbc1d22a, Fgfbp1, E2f3, Secisbp2, Wdpcp, Sptbn4, H2-T13, Lypd2, Cyp27b1, Chrne, Lca5l, Exosc5, Aadat, Ces1c, Mycn, Lipe, Adat1, Atp2b1, Klk6, Sdr39u1, Dnmt3l, Gpsm3, Aldh3a1, Pcbp3, Atp6v1b1,
Cpped1, Nkap, Cdh9, Malsu1, L2hgdh, Tmem120a, Pdzd2, Tmub2, Aasdh, Mrgprb1, Pxk, Gon4l, Med29, Dct, Taf12, Dennd2a, Rdh11, Zfp189, Nadk, Rs1, Exoc7, Mylk, Prmt9, Skida1, Tmcc2,
Wnk4, Emsy, Rab26, Mrgprb2, Arpc2, Shf, Gdnf, Trp53bp1, Ccnd2, Retnla, Sp2, Ccr10, Cntnap1, Samd9l, Txnrd2, Gpr108, Cd82, F2rl1, Gnat2, Zfp212, Comt, Tpbg, Parp9, Psmb10, Zfp410,
Mthfsl, Ap2a2, Numa1, Trappc6b, Prcd, Acox1, Rnf19a, Mbnl2, Cbx6, Cyp11a1, Sarm1, Apom, Mrgpra6, Pprc1, Ryr3, Tada2a, Fhl3, Agbl5, Lmo2, Pus1, Mrgprx2, Mbd1, Apoc1, Odf2, Mrgprx1,
Tcf7, Nup50l, Gprc5c, D630003M21Rik, Mrgpra2b, Atp2a1, Timp1, Mrgpra3, S100pbp, Rhbdd3, Naa40, Bzw1, H2-Q5, Pex16, Ascl5, Nlrc4, Myo3b, Mrgpra4, Atp8b4, Nsun4, Slc9a7, Abca4, Ehhadh, Psmd13, Tmem252,
Kank1, Isl1
